Sclerosing cholangitis
Homo sapiens, Enrichr library Jensen DISEASES

Set type: genes associated with a disease
Resource: http://diseases.jensenlab.org/

Genes (17):
ACKR2, AMELX, BPI, CCL25, CCR9, CLDN1, CTSG, ENAM, FUT2, GPBAR1, HSA-MIR-412-3P, MADCAM1, NISCH, NR1I2, PRTN3, SEPSECS, TNFRSF25
